plexiform neurofibroma
Saccharomyces cerevisiae S288C, Alliance of Genome Resources disease annotations

A type of neurofibroma manifesting as a diffuse overgrowth of subcutaneous tissue, usually involving the face, scalp, neck, and chest but occasionally occurring in the abdomen or pelvis. The tumors tend to progress, and may extend along nerve roots to eventually involve the spinal roots and spinal cord. This process is almost always a manifestation of NEUROFIBROMATOSIS 1. (From Adams et al., Principles of Neurology, 6th ed, p1016; J Pediatr 1997 Nov;131(5):678-82)

Identifier: DOID:5151
Synonyms: Elephantiasis Neuromatosis; Pachydermatocele; Plexiform Neurofibromas; Plexiform Neuroma; Plexiform Neuromas; Tumor Royale
Parent terms: is a neurofibroma
Evidence codes: IEA electronic annotation

Associated genes (2):
- IRA2 (Ras GTPase activating protein IRA2): implicated via orthology, IEA based on NF1 (Hsa)
- IRA1 (GTPase-activating protein IRA1): implicated via orthology, IEA based on NF1 (Hsa)
